Organism: Mus musculus
Source: Rat Genome Database disease ontology annotations
Evidence codes: IAGP association of genotype and phenotype; ISO sequence orthology

Genes annotated directly (1):
- Acadm: IAGP from MouseDO; ISO from CTD; ISO from OMIM; 1 more

Disease: medium chain acyl-CoA dehydrogenase deficiency
A lipid metabolism disorder that is characterized by a deficiency of the enzyme medium chain acyl-CoA dehydrogenase that results in the inability to convert medium chain fatty acids to energy, particularly during fasting.
Identifier: DOID:0080153
Synonyms: ACADMD; ACADM deficiency; Carnitine Deficiency Secondary To Medium-Chain Acyl-Coa Dehydrogenase Deficiency; deficiency of medium-chain acyl-coa dehydrogenase; MCAD; MCAD deficiency
Parent terms: is a lipid metabolism disorder
